# amelogenesis

Organism: Homo sapiens
Source: Gene Ontology annotations
Aspect: biological process
Evidence codes: IBA biological aspect of ancestor; IEA electronic annotation; IMP mutant phenotype; ISS sequence or structural similarity

The process whose specific outcome is the formation of tooth enamel, occurring in two stages: secretory stage and maturation stage.

Genes annotated directly (11):
- AMELX (amelogenin X-linked): involved in, ISS; IEA
- CFTR (CF transmembrane conductance regulator): involved in, ISS; IEA
- CSF3R (colony stimulating factor 3 receptor): involved in, IEA
- ENAM (enamelin): involved in, IBA
- ITGB6 (integrin subunit beta 6): acts upstream of or within, IMP PMID:24305999; IMP PMID:24319098 | involved in, IEA
- KLK4 (kallikrein related peptidase 4): involved in, IMP PMID:15235027; IBA; IEA
- KLK5 (kallikrein related peptidase 5): involved in, IBA
- MMP20 (matrix metallopeptidase 20): involved in, IBA
- RELT (RELT TNF receptor): involved in, IMP PMID:30506946; IBA; IEA
- SLC24A4 (solute carrier family 24 member 4): involved in, ISS; IEA
- SLC4A2 (solute carrier family 4 member 2): involved in, ISS

Further genes annotated to more specific terms (5):
- AMELY (amelogenin Y-linked)
- FAM20C (FAM20C golgi associated secretory pathway kinase)
- FAM20A (FAM20A golgi associated secretory pathway pseudokinase)
- STIM1 (stromal interaction molecule 1)
- TBX1 (T-box transcription factor 1)

Identifier: GO:0097186
Synonyms: enamel development
Parent terms: is a odontogenesis of dentin-containing tooth; is a anatomical structure formation involved in morphogenesis
Child terms with annotated genes: enamel mineralization (7)
